Organism: Macaca mulatta
Source: Gene Ontology annotations
Aspect: biological process
Evidence codes: IEA electronic annotation

Genes annotated directly: involved in, IEA (5):
- RAB44 (RAB44, member RAS oncogene family)
- CRACR2A (calcium release activated channel regulator 2A)
- RAB26 (RAB26, member RAS oncogene family)
- IL2 (interleukin 2)
- SYK (spleen associated tyrosine kinase)

Further genes annotated to more specific terms (110):
ADAM10 ANXA3 BATF CCL3 CD180 CD19 CD1C CD244 CD40LG CD74 CDH17 CLNK CORO1A CX3CR1 DLL1 DNASE1 DNASE1L3 DOCK10 DOCK2 DYSF ENPP3 ENTPD7 EOMES EXOSC3 F2RL1
FCER1A FCER1G FCGR3 GAPT GATA3 GNAI1 GNAQ GPR183 GRN GRP HAVCR2 ICAM1 IFI35 IFNA10 IFNA13 IFNB1 IFNG IFNK IL10 IL21 IL33 IL40 IL6 IRF4 IRF8
ITGAL KARS1 KIT KMT2A LBP LCP1 LFNG LILRB1 LOC106995851 LOC694631 LOC709755 LOC710487 LOC710568 LOC710751 LOC711329 MDK MEN1 MFNG MRGPRX2 MTOR MYB NBN NMI NOTCH2 NR4A3
NXPE3 PCYT1A PDGFRA PHF14 PLCG2 PLXNA1 POU2AF1 PTK2B PYCARD RORA SANBR SBNO2 SCN11A SEMA4A SEMA6D SLAMF1 SLAMF6 SLC18A2 SNAP23 SPI1 SPN ST3GAL1 STAT4 STX11 STXBP2
STXBP3 TAOK3 TBX21 TMEM98 TNF TNFSF18 TREM2 TYROBP VAMP7 VAMP8

GO term: leukocyte activation involved in immune response
A change in morphology and behavior of a leukocyte resulting from exposure to a specific antigen, mitogen, cytokine, cellular ligand, or soluble factor, leading to the initiation or perpetuation of an immune response.
Identifier: GO:0002366
Parent terms: is a cell activation involved in immune response; is a leukocyte activation
Child terms with annotated genes: myeloid cell activation involved in immune response (41); basophil activation involved in immune response (2); macrophage activation involved in immune response (16); lymphocyte activation involved in immune response (76)
